Organism: Homo sapiens
Source: CellMarker 2.0
Tissue: Vein
Condition: normal

Marker genes (2):
- EMCN (endomucin): experiment (PMID 33996252)
- FOS (Fos proto-oncogene, AP-1 transcription factor subunit): experiment (PMID 33996252)

Cell type: Capillary cell, Vein
Papers: Single-cell transcriptomics reveals the landscape of intra-tumoral heterogeneity and transcriptional activities of ECs in CC. Molecular therapy. Nucleic acids 2021 (PMID 33996252)
